Organism: Homo sapiens
Source: DisGeNET, curated associations
Class: Disease or Syndrome

Associated genes (8):
- MPZ (myelin protein zero): score 1.00; CTD, GENOMICS_ENGLAND, UNIPROT; 39 papers
- HOXD10 (homeobox D10): score 0.30; CTD; 1 papers
- PMP22 (peripheral myelin protein 22): score 0.30; CTD; 3 papers
- FIG4 (FIG4 phosphoinositide 5-phosphatase): score 0.30; CTD; 1 papers
- MORC2 (MORC family CW-type zinc finger 2): score 0.30; CTD; 1 papers
- TRPV4 (transient receptor potential cation channel subfamily V member 4): score 0.30; CTD; 1 papers
- LRSAM1 (leucine rich repeat and sterile alpha motif containing 1): score 0.30; CTD; 1 papers
- SLC25A46 (solute carrier family 25 member 46): score 0.30; CTD; 1 papers

Disease: Charcot-Marie-Tooth Disease, Type Ib
UMLS: C0270912
